# ampk

Organism: Homo sapiens
Source: Harmonizome dataset Phosphosite Textmining Biological Term Annotations
Set type: biological term
Association: protein-biological term associations by occurrence of biological term in abstracts of publications describing phosphosite on protein
Measurement: association by text-mining

Genes (127):
- ACACA (acetyl-CoA carboxylase alpha)
- ACACB (acetyl-CoA carboxylase beta)
- AKT1 (AKT serine/threonine kinase 1)
- APPL1 (adaptor protein, phosphotyrosine interacting with PH domain and leucine zipper 1)
- ATF1 (activating transcription factor 1)
- ATM (ATM serine/threonine kinase)
- ATP6V1A (ATPase H+ transporting V1 subunit A)
- BRSK1 (BR serine/threonine kinase 1)
- BRSK2 (BR serine/threonine kinase 2)
- CAMK1 (calcium/calmodulin dependent protein kinase I)
- CAMK2A (calcium/calmodulin dependent protein kinase II alpha)
- CAMK2B (calcium/calmodulin dependent protein kinase II beta)
- CAMK2D (calcium/calmodulin dependent protein kinase II delta)
- CAMK2G (calcium/calmodulin dependent protein kinase II gamma)
- CDKN1B (cyclin dependent kinase inhibitor 1B)
- CDX2 (caudal type homeobox 2)
- CFTR (CF transmembrane conductance regulator)
- CHEK2 (checkpoint kinase 2)
- CREB1 (cAMP responsive element binding protein 1)
- CRTC2 (CREB regulated transcription coactivator 2)
- CRY1 (cryptochrome circadian regulator 1)
- CSNK1E (casein kinase 1 epsilon)
- CTBP1 (C-terminal binding protein 1)
- CTNNB1 (catenin beta 1)
- EEF2 (eukaryotic translation elongation factor 2)
- EEF2K (eukaryotic elongation factor 2 kinase)
- EIF2S1 (eukaryotic translation initiation factor 2 subunit alpha)
- EIF4E (eukaryotic translation initiation factor 4E)
- EIF4EBP1 (eukaryotic translation initiation factor 4E binding protein 1)
- EP300 (EP300 lysine acetyltransferase)
- EPM2A (EPM2A glucan phosphatase, laforin)
- FLCN (folliculin)
- FOXO1 (forkhead box O1)
- FOXO3 (forkhead box O3)
- GABBR1 (gamma-aminobutyric acid type B receptor subunit 1)
- GABBR2 (gamma-aminobutyric acid type B receptor subunit 2)
- GBF1 (golgi brefeldin A resistant guanine nucleotide exchange factor 1)
- GFPT1 (glutamine--fructose-6-phosphate transaminase 1)
- GSK3A (glycogen synthase kinase 3 alpha)
- GSK3B (glycogen synthase kinase 3 beta)
- H2AX (H2A.X variant histone)
- H2BC15 (H2B clustered histone 15)
- H2BC3 (H2B clustered histone 3)
- HAS2 (hyaluronan synthase 2)
- HDAC5 (histone deacetylase 5)
- HNF4A (hepatocyte nuclear factor 4 alpha)
- IKBKB (inhibitor of nuclear factor kappa B kinase subunit beta)
- IPMK (inositol polyphosphate multikinase)
- IRS1 (insulin receptor substrate 1)
- JAK2 (Janus kinase 2)
- KCNB1 (potassium voltage-gated channel subfamily B member 1)
- KCNJ11 (potassium inwardly rectifying channel subfamily J member 11)
- KCNMA1 (potassium calcium-activated channel subfamily M alpha 1)
- KLC1 (kinesin light chain 1)
- KPNA2 (karyopherin subunit alpha 2)
- LEPR (leptin receptor)
- LIPE (lipase E, hormone sensitive type)
- MAP3K7 (mitogen-activated protein kinase kinase kinase 7)
- MAP4 (microtubule associated protein 4)
- MAPK1 (mitogen-activated protein kinase 1)
- MAPK14 (mitogen-activated protein kinase 14)
- MAPK3 (mitogen-activated protein kinase 3)
- MAPK8 (mitogen-activated protein kinase 8)
- MAPT (microtubule associated protein tau)
- MED1 (mediator complex subunit 1)
- MLXIPL (MLX interacting protein like)
- MTOR (mechanistic target of rapamycin kinase)
- MYL12B (myosin light chain 12B)
- NEDD4L (NEDD4 like E3 ubiquitin protein ligase)
- NME1 (NME/NM23 nucleoside diphosphate kinase 1)
- NOS1 (nitric oxide synthase 1)
- NOS3 (nitric oxide synthase 3)
- NR2C2 (nuclear receptor subfamily 2 group C member 2)
- NUAK1 (NUAK family kinase 1)
- PARP1 (poly(ADP-ribose) polymerase 1)
- PFKFB1 (6-phosphofructo-2-kinase/fructose-2,6-biphosphatase 1)
- PFKFB2 (6-phosphofructo-2-kinase/fructose-2,6-biphosphatase 2)
- PFKFB3 (6-phosphofructo-2-kinase/fructose-2,6-biphosphatase 3)
- PIKFYVE (phosphoinositide kinase, FYVE-type zinc finger containing)
- PIP5K1B (phosphatidylinositol-4-phosphate 5-kinase type 1 beta)
- PLD1 (phospholipase D1)
- PLK1 (polo like kinase 1)
- PNPLA2 (patatin like domain 2, triacylglycerol lipase)
- PPARA (peroxisome proliferator activated receptor alpha)
- PPARGC1A (PPARG coactivator 1 alpha)
- PPP1R12A (protein phosphatase 1 regulatory subunit 12A)
- PPP1R12C (protein phosphatase 1 regulatory subunit 12C)
- PPP1R3C (protein phosphatase 1 regulatory subunit 3C)
- PPP2CA (protein phosphatase 2 catalytic subunit alpha)
- PPP2R5C (protein phosphatase 2 regulatory subunit B'gamma)
- PRKAA1 (protein kinase AMP-activated catalytic subunit alpha 1)
- PRKAA2 (protein kinase AMP-activated catalytic subunit alpha 2)
- PRKAB1 (protein kinase AMP-activated non-catalytic subunit beta 1)
- PRKAB2 (protein kinase AMP-activated non-catalytic subunit beta 2)
- PRKACA (protein kinase cAMP-activated catalytic subunit alpha)
- PRKAR2A (protein kinase cAMP-dependent type II regulatory subunit alpha)
- PRKAR2B (protein kinase cAMP-dependent type II regulatory subunit beta)
- PRKCZ (protein kinase C zeta)
- PRKD1 (protein kinase D1)
- PTK2 (protein tyrosine kinase 2)
- RAF1 (Raf-1 proto-oncogene, serine/threonine kinase)
- RAG1 (recombination activating 1)
- RB1 (RB transcriptional corepressor 1)
- RPS6 (ribosomal protein S6)
- RPS6KB1 (ribosomal protein S6 kinase B1)
- RPTOR (regulatory associated protein of MTOR complex 1)
- RRN3 (RNA polymerase I transcription factor RRN3)
- SIK1 (salt inducible kinase 1)
- SIK2 (salt inducible kinase 2)
- SIRT1 (sirtuin 1)
- SLC12A1 (solute carrier family 12 member 1)
- SLC12A2 (solute carrier family 12 member 2)
- SNRK (SNF related kinase)
- SREBF1 (sterol regulatory element binding transcription factor 1)
- STAT3 (signal transducer and activator of transcription 3)
- STK11 (serine/threonine kinase 11)
- STK39 (serine/threonine kinase 39)
- SYK (spleen associated tyrosine kinase)
- TBC1D1 (TBC1 domain family member 1)
- TBC1D4 (TBC1 domain family member 4)
- TNNI3 (troponin I3, cardiac type)
- TP53 (tumor protein p53)
- TRPC3 (transient receptor potential cation channel subfamily C member 3)
- TSC2 (TSC complex subunit 2)
- ULK1 (unc-51 like autophagy activating kinase 1)
- VASP (vasodilator stimulated phosphoprotein)
- ZNF692 (zinc finger protein 692)
